# MAX

Organism: Homo sapiens
Source: miEAA, NPInter precursor

microRNAs (2):
- hsa-mir-122
- hsa-mir-320a
